Pathway: PID_TCR_RAS_PATHWAY
Species: Rattus norvegicus
Database: MSigDB C2, Enrichment Map gene sets
Note: members projected from human orthologs

Genes (14):
- Ptpn7 (protein tyrosine phosphatase, non-receptor type 7)
- Prkcb (protein kinase C, beta)
- Mapk3 (mitogen activated protein kinase 3)
- Map2k1 (mitogen activated protein kinase kinase 1)
- Hras (HRas proto-oncogene, GTPase)
- Mapk1 (mitogen activated protein kinase 1)
- Kras (KRAS proto-oncogene, GTPase)
- Map3k8 (mitogen-activated protein kinase kinase kinase 8)
- Elk1 (ETS transcription factor ELK1)
- Nras (NRAS proto-oncogene, GTPase)
- Prkca (protein kinase C, alpha)
- Braf (B-Raf proto-oncogene, serine/threonine kinase)
- Fos (Fos proto-oncogene, AP-1 transcription factor subunit)
- Raf1 (Raf-1 proto-oncogene, serine/threonine kinase)
